Organism: Macaca mulatta
Source: Gene Ontology annotations
Aspect: biological process
Evidence codes: IBA biological aspect of ancestor; IEA electronic annotation

Genes annotated directly (3):
- DAB2 (DAB adaptor protein 2): involved in, IEA
- NKD1 (NKD inhibitor of WNT signaling pathway 1): involved in, IEA
- PLEKHA4 (pleckstrin homology domain containing A4): involved in, IBA; IEA

GO term: positive regulation of Wnt signaling pathway, planar cell polarity pathway
Any process that activates or increases the frequency, rate or extent of Wnt signaling pathway, planar cell polarity pathway.
Identifier: GO:2000096
Synonyms: positive regulation of PCP pathway; positive regulation of Wnt receptor signaling pathway, planar cell polarity pathway; positive regulation of Wnt receptor signalling pathway, planar cell polarity pathway; positive regulation of Wnt-activated signaling pathway, planar cell polarity pathway
Parent terms: is a positive regulation of non-canonical Wnt signaling pathway; is a regulation of Wnt signaling pathway, planar cell polarity pathway
Regulates: positively regulates Wnt signaling pathway, planar cell polarity pathway
